# 46,XY sex reversal 8

Organism: Xenopus laevis
Source: Alliance of Genome Resources disease annotations
Evidence codes: IEA electronic annotation

A 46 XY sex reversal characterized by an XY karyotype, phenotypically female genitalia and failure to develop secondary sexual characteristics at puberty including menstruation that has material basis in homozygous or compound heterozygous mutation in the AKR1C2 gene on chromosome 10p15.1.

Associated genes (3):
- akr1c2.S (aldo-keto reductase family 1, member C2 S homeolog): implicated via orthology, IEA based on AKR1C2 (Hsa)
- akr1c4.S (aldo-keto reductase family 1, member C4 S homeolog): implicated via orthology, IEA based on AKR1C4 (Hsa)
- akr1c2.L (aldo-keto reductase family 1, member C2 L homeolog): implicated via orthology, IEA based on AKR1C2 (Hsa)

Identifier: DOID:0111773
Synonyms: 46,XY DISORDER OF SEX DEVELOPMENT DUE TO TESTICULAR 17,20-DESMOLASE DEFICIENCY; male pseudohermaphroditism due to deficiency of testicular 17,20-desmolase; SRXY8; TDD
Parent terms: is a autosomal recessive disease; is a 46,XY complete gonadal dysgenesis
